Dispatched RND transporter family  (DISP)
Homo sapiens, HGNC gene groups

References: PMID:35901096.

Identifier: HGNC group 2217

Members (3):
- DISP1 (dispatched RND transporter family member 1)
- DISP2 (dispatched RND transporter family member 2)
- DISP3 (dispatched RND transporter family member 3)
